prostaglandin-endoperoxide synthase activity (GO:0004666)
Mus musculus, miEAA, GO Annotations indirect mature

microRNAs (2):
mmu-miR-26b-5p mmu-miR-101a-3p
